Gene set: C3A
Species: Homo sapiens
Database: Harmonizome dataset Sanger Dependency Map Cancer Cell Line Proteomics
Link: https://cellmodelpassports.sanger.ac.uk/passports/SIDM01237
Set type: cell line
Association: gene-cell line associations by differential expression of genes across cell lines
Measurement: protein expression by mass spectrometry

Higher abundance (100):
ABAT, FDXR, PLIN2, APOM, SERPINA1, GALM, TCEA3, ALDH18A1, FN3K, FAM8A1, CNP, NUDT8, POLD1, EPHX2, IDH1, ACOT1, MPST, APOE, PECR, GPC3, KIAA2013, FTH1, MAT1A, ACY1, SLC25A10,
TKFC, COASY, DHRS2, EHHADH, ALDH5A1, FASN, CRYZ, REEP6, ISOC1, PC, ALDH1B1, BAZ1A, STARD9, DHCR24, ACSL4, APOA1, TCN1, ITIH2, MCEE, HMGCL, EML4, FXN, TMT1A, RMND1, ACADSB,
PDF, APOB, VARS2, KLC4, TST, UGDH, GOT1, MGST2, ALDH6A1, RPS6KA3, CTSA, SLC25A1, FASTKD5, ALDH4A1, TAOK2, GALE, PRDX3, MYO15A, C2orf72, CES2, GMDS, LYPLA2, SLC39A14, GSTT1, MOGS,
DHCR7, ALDH1A2, FAM169A, DTX4, PEG10, ERLIN1, PCYT2, TTC27, FDFT1, TFB1M, ACOT2, POR, GPT2, GK, ACOX1, NEU1, GLUD1, ACADS, H6PD, AGMAT, CHDH, TGFBR3, GLRX5, GGCX, SNTB1

Lower abundance (100):
ACTR8, AGPS, ALCAM, ANXA2, APP, ARHGAP26, ARIH2, ARPP19, ARRB2, AVL9, BAG1, BAG5, CBL, CD63, CDC16, CDCA3, CDCA8, CHAF1A, CHD8, CHMP2A, CIROZ, CIT, CTU2, DOCK5, DSN1,
EIF1AX, EXOC1, EXOC5, FAM186A, FANCI, FYTTD1, GNAI1, GNB3, GRN, HAUS3, HAUS4, HMG20B, HOMER1, KDM1B, KIF15, L3HYPDH, LDHB, LRRC8D, MAP1S, MAX, MED15, MRFAP1, MSN, MYOF, NCOA7,
NEK5, NKIRAS2, NSMCE4A, NUFIP2, OXCT1, PHF6, PIK3R4, POLE, POLR1A, PPP1R12C, PPP2R5A, PPP6R3, RAB38, RABEP1, RBBP5, RBM14, RBMS2, RMI2, RNF220, RPL15P19, RSF1, S100A10, SACK1B, SH3PXD2B, SLC39A10,
SMARCA5, SP1, SPPL2A, SPTLC2, SRA1, SRR, SSH3, TDRD5, TEX14, TKTL2, TMA7, TMEM109, TMEM263, TMEM70, TP53BP1, TRAFD1, TRIQK, TTK, UBE2J1, UBR5, USF1, VIS1, VPS28, YTHDF3, ZFAND5
